Gene list: Parallel fiber
Species: Homo sapiens
Database: Enrichr library Jensen COMPARTMENTS
Set type: proteins located in a subcellular compartment
Resource: http://compartments.jensenlab.org/

Genes (170):
C1QL3, GRM4, GNAQ, DGKZ, MGLL, KLK8, PCP4, CALM2, ITPR3, TCHH, ZIC2, MARCHF7, NXN, PPFIA3, TRPC3, DPYSL5, GRIK1, RORA, CRMP1, PTPRZ1, NRXN1, SLC1A2, DSE, RELN, VSNL1,
MAPK8IP3, AEN, EBF2, UNC13C, C1QL2, DAB2IP, GDF7, PRRT2, CADPS, CAMK2B, VPS72, CMAS, KCNA1, NAPEPLD, CCND2, DNER, BDNF, FAT2, SLC4A10, SLC1A1, SHANK1, CALM3, HSA-MIR-29A-3P, DLG2, PAX2,
SKIL, FOXP4, CBLN3, KCNC3, KCNC1, GRIP1, CSPG5, KIRREL2, RGS7BP, CNTN6, CALB2, GNB5, PVALB, TJP1, SLC17A6, GRIN2B, SYP, PRELP, GABARAP, LGR4, PDE10A, CALM1, FGF14, EPB41L1, GRIA4,
GRIA3, SCN1B, CACNA1H, GRM1, GRIA2, GSR, SCN8A, NTF3, GLUD1, HTR7, SLC1A7, SCN3A, CACNA1G, FOXP2, RANBP3, DAGLB, MTFMT, PICK1, KARS1, SLC1A6, FNBP1L, SYT4, SLC16A7, SYT3, TMSB10,
GRM3, GOLGA6L2, SHH, PLCB3, PPP1R17, DAGLA, GRID2, FMN1, GRIK4, CBLN2, CST11, GRIN2D, CBLN1, COL14A1, TRNAU1AP, ZIC1, PTPN4, GRIN2A, NFIB, AFG3L2, NTRK2, PLCB4, FAAH, GRIA1, ELL,
NLGN2, PDE1C, ITPR1, CNTN2, RGS7, UNC13B, CALB1, POU3F4, PRKCG, GRID2IP, ATXN3, GRIK5, CADPS2, ATXN1, GRIN1, RBM10, SCN11A, GRM2, EFNB1, REG1A, NTM, GRIK2, CACNA1A, XK, INA,
SLC32A1, SLC1A3, PSPH, MON1B, PLOD2, SNAP25, CRH, SLC17A7, CACNG2, CDC42BPG, GRM6, BSN, AP5B1, TUBB3, COX5A, DYNLRB1, GPR4, CNR1, GNPAT, PPP3CC
